# GTF2F1 (general transcription factor IIF subunit 1) (part 6 of 6)

Organism: Homo sapiens
Source: GTRD 20.06
Method: at least one ChIP-seq meta-cluster of the factor in the promoter, -1000 to +100 bp from the transcription start site

Bound genes, continued:
SLF1, SLF2, SLFN11, SLFN13, SLFN5, SLFNL1, SLIRP, SLIRP-OT1, SLK, SLMAP, SLTM, SLU7, SLX4, SLX4IP, SLX9, SMAD1, SMAD2, SMAD3, SMAD3-AS1, SMAD4, SMAD5, SMAD6, SMAD7, SMAGP, SMAP1,
SMAP2, SMARCA1, SMARCA2, SMARCA4, SMARCA5, SMARCAD1, SMARCAD1-DT, SMARCAL1, SMARCC1, SMARCC2, SMARCD1, SMARCD2, SMARCD3, SMARCE1, SMC1A, SMC1B, SMC2, SMC3, SMC4, SMC5, SMC6, SMCHD1, SMCO4, SMCR8, SMDT1,
SMG1, SMG1P1, SMG1P3, SMG1P5, SMG5, SMG6, SMG7, SMG7-AS1, SMG8, SMG9, SMIM10, SMIM10L1, SMIM10L2A, SMIM10L2B, SMIM12, SMIM13, SMIM14, SMIM14-DT, SMIM15, SMIM19, SMIM2-AS1, SMIM20, SMIM26, SMIM29, SMIM29-AS1,
SMIM30, SMIM47, SMIM5, SMIM7, SMLR1, SMNDC1, SMO, SMOC1, SMOX, SMPD1, SMPD2, SMPD4, SMPD4BP, SMPD4P1, SMPDL3A, SMPDL3B, SMS, SMTN, SMTNL2, SMU1, SMUG1, SMURF2, SMYD3, SMYD4, SMYD5,
SNAI1, SNAI3, SNAI3-AS1, SNAP23, SNAP25, SNAP25-AS1, SNAP29, SNAP47, SNAPC2, SNAPC3, SNAPC4, SNAPC5, SNAPIN, SNCAIP, SNCG, SND1, SNF8, SNHG1, SNHG10, SNHG11, SNHG12, SNHG15, SNHG16, SNHG17, SNHG19,
SNHG20, SNHG21, SNHG25, SNHG26, SNHG29, SNHG3, SNHG31, SNHG32, SNHG33, SNHG4, SNHG5, SNHG7, SNHG8, SNIP1, SNORA10, SNORA13, SNORA14B, SNORA16A, SNORA21, SNORA24, SNORA24B, SNORA26, SNORA44, SNORA48, SNORA50C,
SNORA57, SNORA64, SNORA71D, SNORA71E, SNORA73A, SNORA73B, SNORA78, SNORA7A, SNORA80D, SNORC, SNORD101, SNORD104, SNORD118, SNORD12, SNORD12B, SNORD12C, SNORD13, SNORD15A, SNORD17, SNORD1C, SNORD2, SNORD24, SNORD25, SNORD26, SNORD27,
SNORD32A, SNORD33, SNORD34, SNORD35A, SNORD35B, SNORD3D, SNORD42B, SNORD43, SNORD45C, SNORD46, SNORD48, SNORD49A, SNORD54, SNORD55, SNORD58A, SNORD58B, SNORD59A, SNORD60, SNORD61, SNORD83A, SNORD84, SNORD95, SNRK, SNRNP200, SNRNP25,
SNRNP27, SNRNP35, SNRNP40, SNRNP48, SNRNP70, SNRPA, SNRPA1, SNRPA1-DT, SNRPB, SNRPB2, SNRPC, SNRPD1, SNRPD2, SNRPD3, SNRPE, SNRPF, SNRPF-DT, SNRPG, SNRPN, SNTB1, SNTB2, SNU13, SNUPN, SNURF, SNW1,
SNX1, SNX10, SNX10-AS1, SNX11, SNX12, SNX13, SNX14, SNX15, SNX16, SNX17, SNX18, SNX19, SNX2, SNX22, SNX24, SNX25, SNX27, SNX29, SNX3, SNX30, SNX30-DT, SNX31, SNX33, SNX4, SNX5,
SNX6, SNX7, SNX8, SNX9, SOAT1, SOAT2, SOBP, SOCS1, SOCS2, SOCS2-AS1, SOCS3, SOCS3-DT, SOCS4, SOCS5, SOCS6, SOCS7, SOD1, SOD2, SOHLH1, SOHLH2, SON, SORBS1, SORBS2, SORBS3, SORCS2,
SORD, SORL1, SOS1, SOS2, SOWAHC, SOWAHD, SOX11, SOX12, SOX13, SOX17, SOX18, SOX2, SOX2-OT, SOX21-AS1, SOX3, SOX30, SOX5, SOX6, SOX9, SOX9-AS1, SP1, SP100, SP110, SP140L, SP2,
SP3, SP4, SP5, SP8, SP9, SPA17, SPACA5, SPACA6, SPACA9, SPAG1, SPAG16, SPAG17, SPAG4, SPAG5, SPAG7, SPAG8, SPAG9, SPART, SPART-AS1, SPAST, SPATA1, SPATA12, SPATA13, SPATA17, SPATA2,
SPATA20, SPATA24, SPATA2L, SPATA33, SPATA4, SPATA41, SPATA6, SPATA6L, SPATC1L, SPATS1, SPATS2, SPATS2L, SPC24, SPC25, SPCS1, SPCS2, SPCS3, SPCS3-AS1, SPDEF, SPDL1, SPDYC, SPECC1, SPECC1-DT, SPECC1L, SPECC1L-ADORA2A,
SPEF1, SPEF2, SPEG, SPEM1, SPEN, SPEN-AS1, SPESP1, SPG11, SPG21, SPHK1, SPHK2, SPI1, SPICE1, SPIDR, SPIN1, SPIN2B, SPIN3, SPIN4, SPINT1, SPINT1-AS1, SPINT2, SPIRE1, SPIRE2, SPMIP4, SPMIP6,
SPMIP8, SPN, SPNS1, SPNS2, SPO11, SPOCD1, SPOCK1, SPOCK2, SPON2, SPOP, SPOPL, SPOUT1, SPP1, SPPL2A, SPPL2B, SPPL3, SPR, SPRED1, SPRED2, SPRED3, SPRING1, SPRTN, SPRY1, SPRY2, SPRY4,
SPRYD3, SPRYD4, SPRYD7, SPSB1, SPSB3, SPTAN1, SPTB, SPTBN1, SPTBN4, SPTLC1, SPTLC2, SPTSSB, SPTY2D1, SQOR, SQSTM1, SRA1, SRARP, SRBD1, SRC, SRCAP, SRCAP-AS1, SRCIN1, SRD5A1, SRD5A3, SRD5A3-AS1,
SREBF1, SREBF2, SREK1, SREK1IP1, SRF, SRFBP1, SRGAP1, SRGAP2, SRGAP2C, SRGAP3, SRGN, SRI, SRL, SRM, SRP14, SRP14-DT, SRP19, SRP54, SRP68, SRP72, SRP9, SRPK1, SRPK2, SRPK3, SRPRA,
SRPRB, SRR, SRRD, SRRM1, SRRM2, SRRM2-AS1, SRRM3, SRRM5, SRRT, SRSF1, SRSF10, SRSF11, SRSF2, SRSF3, SRSF4, SRSF5, SRSF6, SRSF7, SRSF8, SRSF9, SRXN1, SS18, SS18L1, SS18L2, SSB,
SSBL5P, SSBP1, SSBP2, SSBP3, SSBP3P5, SSBP4, SSC4D, SSNA1, SSPN, SSR1, SSR2, SSR3, SSR4, SSR4P1, SSRP1, SSTR5, SSTR5-AS1, SSU72, SSU72-AS1, SSUH2, SSX1, SSX2IP, ST13, ST20, ST20-MTHFS,
ST3GAL1, ST3GAL2, ST3GAL3, ST3GAL6, ST6GAL1, ST6GALNAC1, ST6GALNAC4, ST6GALNAC6, ST7-OT4, ST7L, ST8SIA1, ST8SIA4, ST8SIA6, ST8SIA6-AS1, STAB1, STAC2, STAG1, STAG1-DT, STAG2, STAG3, STAG3L3, STAG3L4, STAG3L5P, STAM, STAM-DT,
STAM2, STAMBP, STAP2, STAR, STARD10, STARD13, STARD3, STARD3NL, STARD4, STARD5, STARD6, STARD7, STARD8, STARD9, STAT1, STAT2, STAT3, STAT4, STAT4-AS1, STAT5A, STAT5B, STAT6, STAU1, STAU2, STAU2-AS1,
STBD1, STC1, STC2, STEAP1, STEAP2, STEAP2-AS1, STEAP3, STEEP1, STIL, STIM1, STIM2, STIM2-AS1, STIMATE, STIMATE-MUSTN1, STING1, STIP1, STK10, STK11, STK11IP, STK16, STK17A, STK17B, STK24, STK25, STK26,
STK3, STK32B, STK32C, STK35, STK36, STK38, STK38L, STK4, STK4-DT, STK40, STKLD1, STMN1, STMN3, STMP1, STN1, STOM, STOML1, STOML2, STON1, STON2, STOX1, STPG1, STPG2, STPG3-AS1, STRA6,
STRADA, STRADB, STRAP, STRIP1, STRIP2, STRN, STRN3, STRN4, STT3A, STT3A-AS1, STT3B, STUB1, STUM, STX10, STX11, STX12, STX16, STX16-NPEPL1, STX18, STX18-AS1, STX1A, STX1B, STX3, STX4, STX5,
STX5-DT, STX6, STX7, STX8, STXBP1, STXBP2, STXBP3, STXBP4, STXBP5, STXBP5-AS1, STXBP6, STYK1, STYX, STYXL1, SUB1, SUCLA2, SUCLA2-AS1, SUCLG1, SUCLG2, SUCLG2-DT, SUCO, SUDS3, SUFU, SUGCT, SUGP1,
SUGP2, SUGT1, SUGT1-DT, SUGT1P1, SUGT1P3, SUGT1P4-STRA6LP, SUGT1P4-STRA6LP-CCDC180, SULF2, SULT1A1, SULT1A2, SULT1C4, SULT2A1, SULT2B1, SULT6B1, SUMF2, SUMO1, SUMO2, SUMO3, SUN1, SUN2, SUN5, SUOX, SUPT16H, SUPT20H, SUPT3H,
SUPT4H1, SUPT5H, SUPT6H, SUPT7L, SUPV3L1, SURF1, SURF2, SURF4, SUSD1, SUSD2, SUSD3, SUSD4, SUV39H1, SUV39H2, SUZ12, SVBP, SVIL, SVIL-AS1, SVIP, SVOP, SWAP70, SWI5, SWSAP1, SWT1, SYAP1,
SYBU, SYCE1L, SYCE2, SYCE3, SYCN, SYCP1, SYCP2, SYCP3, SYDE2, SYF2, SYK, SYMPK, SYN1, SYN2, SYN3, SYNC, SYNCRIP, SYNE1, SYNE3-AS1, SYNE4, SYNGAP1, SYNGR2, SYNGR3, SYNGR4, SYNJ1,
SYNJ2, SYNM, SYNPO, SYNRG, SYP, SYPL1, SYS1, SYS1-DBNDD2, SYT10, SYT12, SYT17, SYT2, SYT5, SYT6, SYT7, SYT8, SYT9-AS1, SYTL1, SYTL2, SYTL3, SYTL4, SYVN1, SZRD1, SZT2, TAB1,
TAB2, TAB3, TAC3, TACC1, TACC2, TACC3, TACO1, TACR1, TACR1-AS1, TADA1, TADA2A, TADA2B, TADA3, TAF1, TAF10, TAF11, TAF12, TAF13, TAF15, TAF1A, TAF1A-AS1, TAF1B, TAF1C, TAF1D, TAF2,
TAF3, TAF4, TAF4B, TAF5, TAF5L, TAF6, TAF6L, TAF7, TAF8, TAF9, TAF9B, TAFA2, TAFA5, TAFAZZIN, TAGAP-AS1, TAGLN2, TAL1, TALDO1, TAMALIN, TAMM41, TANGO2, TANGO6, TANK, TAOK1, TAOK2,
TAOK3, TAP1, TAP2, TAPBP, TAPBPL, TAPT1, TARBP1, TARBP2, TARDBP, TARS1, TARS2, TARS3, TAS1R1, TASOR, TASOR2, TASP1, TAT-AS1, TATDN1, TATDN2, TATDN3, TAX1BP1, TAX1BP1-AS1, TAX1BP3, TBC1D1, TBC1D10A,
TBC1D10B, TBC1D10C, TBC1D12, TBC1D13, TBC1D14, TBC1D15, TBC1D16, TBC1D17, TBC1D19, TBC1D2, TBC1D20, TBC1D22A, TBC1D22B, TBC1D23, TBC1D24, TBC1D25, TBC1D2B, TBC1D31, TBC1D32, TBC1D4, TBC1D5, TBC1D8, TBC1D8-AS1, TBC1D8B, TBC1D9,
TBC1D9B, TBCA, TBCB, TBCC, TBCCD1, TBCD, TBCEL, TBCK, TBK1, TBKBP1, TBL1X, TBL1XR1, TBL2, TBL3, TBP, TBPL1, TBR1, TBX1, TBX10, TBX18, TBX3, TBX4, TBX6, TBXAS1, TCAF1,
TCAIM, TCAM1P, TCAP, TCEA1, TCEA2, TCEA3, TCEANC2, TCERG1, TCERG1L, TCF12, TCF15, TCF19, TCF25, TCF3, TCF4, TCF7, TCF7L1, TCF7L2, TCFL5, TCHP, TCIM, TCIRG1, TCN2, TCOF1, TCP1,
TCP10L, TCP11L1, TCP11L2, TCTA, TCTN1, TCTN3, TDG, TDH, TDH-AS1, TDP1, TDP2, TDRD10, TDRD12, TDRD3, TDRD7, TDRKH, TDRKH-AS1, TEAD1, TEAD3, TEAD4, TEC, TECPR1, TECPR2, TECR, TEDC1,
TEDC2, TEDC2-AS1, TEF, TEFM, TEKT1, TEKT3, TELO2, Telomerase-vert, TEN1, TEN1-CDK3, TENM3, TENT2, TENT4A, TENT4B, TENT5A, TENT5B, TENT5C, TENT5C-DT, TEP1, TEPSIN, TERB1, TERB2, TERC, TERF1, TERF2,
TERT, TES, TESC, TESK1, TESK2, TESMIN, TESPA1, TET1, TET2, TET3, TEX10, TEX14, TEX14BP, TEX19, TEX2, TEX22, TEX261, TEX30, TEX38, TEX48, TEX55, TEX9, TF, TFAM, TFAP2A,
TFAP2C, TFAP2E-AS1, TFAP4, TFB1M, TFB2M, TFCP2, TFDP1, TFE3, TFEB, TFEC, TFF1, TFF3, TFG, TFIP11, TFIP11-DT, TFPI, TFPI2, TFPT, TFR2, TFRC, TGDS, TGFA, TGFB1, TGFB1I1, TGFB2,
TGFBI, TGFBR1, TGFBR2, TGFBR3, TGFBRAP1, TGIF1, TGIF2, TGIF2-RAB5IF, TGM2, TGM5, TGOLN2, TGS1, THADA, THAP1, THAP10, THAP11, THAP12, THAP2, THAP3, THAP4, THAP5, THAP6, THAP7, THAP7-AS1, THAP8,
THAP9, THAP9-AS1, THBS1, THBS3, THBS3-AS1, THBS4, THBS4-AS1, THEM4, THEM6, THG1L, THNSL1, THOC1, THOC2, THOC3, THOC5, THOC6, THOC7, THOP1, THPO, THRA, THRAP3, THRB, THSD4, THTPA, THUMPD1,
THUMPD2, THUMPD3, THUMPD3-AS1, THY1, THYN1, TIA1, TIAL1, TICAM1, TICRR, TIE1, TIFA, TIGAR, TIGD1, TIGD2, TIGD3, TIGD4, TIGD5, TIGD6, TIGD7, TIMCC, TIMELESS, TIMM10, TIMM10B, TIMM13, TIMM17A,
TIMM17B, TIMM21, TIMM22, TIMM23, TIMM23B, TIMM29, TIMM44, TIMM50, TIMM8A, TIMM8B, TIMM9, TIMMDC1, TIMP1, TIMP2, TIMP3, TINAGL1, TINF2, TIPARP, TIPE1, TIPIN, TIPRL, TJAP1, TJP1, TJP2, TJP3,
TK1, TK2, TKFC, TKT, TLCD1, TLCD3A, TLCD3B, TLCD4, TLCD4-RWDD3, TLDC2, TLE2, TLE3, TLE4, TLE5, TLE6, TLK1, TLK2, TLL1, TLL2, TLN1, TLN2, TLNRD1, TLR5, TLX3, TM2D1,
TM2D2, TM2D3, TM4SF1, TM4SF1-AS1, TM4SF19, TM4SF19-AS1, TM4SF4, TM4SF5, TM6SF1, TM7SF2, TM7SF3, TM9SF1, TM9SF2, TM9SF3, TM9SF4, TMA16, TMA7, TMBIM1, TMBIM4, TMBIM6, TMC4, TMC6, TMC7, TMC8, TMCC1,
TMCC1-DT, TMCC2, TMCO1, TMCO4, TMCO6, TMED1, TMED10, TMED2, TMED3, TMED4, TMED5, TMED7, TMED7-TICAM2, TMED9, TMEM101, TMEM102, TMEM105, TMEM106A, TMEM106B, TMEM106C, TMEM107, TMEM108, TMEM109-DT, TMEM114, TMEM115,
TMEM116, TMEM120A, TMEM120B, TMEM121, TMEM123, TMEM123-DT, TMEM125, TMEM126A, TMEM126B, TMEM127, TMEM128, TMEM129, TMEM131, TMEM131L, TMEM132D, TMEM132D-AS1, TMEM134, TMEM135, TMEM138, TMEM141, TMEM143, TMEM144, TMEM145, TMEM147, TMEM147-AS1,
TMEM14A, TMEM14B, TMEM14B-DT, TMEM14C, TMEM150A, TMEM150B, TMEM150C, TMEM151B, TMEM158, TMEM161A, TMEM161B, TMEM161B-DT, TMEM164, TMEM165, TMEM167A, TMEM167B, TMEM167B-DT, TMEM168, TMEM169, TMEM170A, TMEM174, TMEM177, TMEM179, TMEM179B, TMEM18,
TMEM18-DT, TMEM181, TMEM182, TMEM183A, TMEM184A, TMEM184B, TMEM185B, TMEM186, TMEM187, TMEM191A, TMEM191C, TMEM192, TMEM198, TMEM198B, TMEM200B, TMEM201, TMEM203, TMEM204, TMEM205, TMEM208, TMEM209, TMEM212, TMEM214, TMEM216, TMEM217,
TMEM219, TMEM221, TMEM222, TMEM223, TMEM229A, TMEM230, TMEM231, TMEM232, TMEM234, TMEM235, TMEM237, TMEM242, TMEM243, TMEM245, TMEM248, TMEM25, TMEM250, TMEM253, TMEM254, TMEM256, TMEM258, TMEM259, TMEM260, TMEM263, TMEM263-DT,
TMEM266, TMEM267, TMEM268, TMEM269, TMEM272, TMEM278, TMEM30A-DT, TMEM33, TMEM35B, TMEM37, TMEM38A, TMEM38B, TMEM39A, TMEM39B, TMEM41A, TMEM41B, TMEM42, TMEM43, TMEM44, TMEM45A, TMEM50A, TMEM50B, TMEM51, TMEM51-AS1, TMEM52,
TMEM53, TMEM59, TMEM60, TMEM62, TMEM63A, TMEM63B, TMEM64, TMEM65, TMEM67, TMEM68, TMEM69, TMEM70, TMEM72-AS1, TMEM74, TMEM74B, TMEM79, TMEM80, TMEM82, TMEM86A, TMEM87A, TMEM87B, TMEM8B, TMEM9, TMEM91, TMEM92,
TMEM94, TMEM97, TMEM98, TMEM9B, TMF1, TMLHE, TMOD1, TMOD3, TMPO, TMPO-AS1, TMPOP2, TMPPE, TMPRSS3, TMSB10, TMSB4X, TMSB4XP4, TMT1B, TMTC2, TMTC3, TMTC4, TMUB1, TMUB2, TMX1, TMX2, TMX2-CTNND1,
TMX3, TMX4, TNFAIP1, TNFAIP3, TNFAIP8, TNFRSF10A, TNFRSF10A-DT, TNFRSF10B, TNFRSF10B-AS1, TNFRSF10C, TNFRSF10D, TNFRSF12A, TNFRSF14, TNFRSF18, TNFRSF19, TNFRSF1A, TNFRSF1B, TNFRSF21, TNFRSF25, TNFRSF8, TNFSF13, TNFSF13B, TNFSF4, TNFSF9, TNIK,
TNIP1, TNIP2, TNK1, TNK2, TNKS, TNKS2, TNKS2-DT, TNNI3, TNNT1, TNNT2, TNPO1, TNPO2, TNPO3, TNRC18, TNRC6A, TNRC6B, TNRC6C, TNRC6C-AS1, TNS1, TNS2, TNS2-AS1, TNS3, TNS4, TNXB, TOB1,
TOB1-AS1, TOB2, TOE1, TOGARAM1, TOGARAM2, TOLLIP, TOLLIP-DT, TOM1, TOM1L1, TOM1L2, TOMM20, TOMM20L, TOMM22, TOMM34, TOMM40, TOMM40L, TOMM5, TOMM6, TOMM7, TOMM70, TONSL, TOP1, TOP1MT, TOP2A, TOP2B,
TOP3A, TOP3B, TOP6BL, TOPBP1, TOPORS, TOR1A, TOR1AIP1, TOR1AIP2, TOR1B, TOR2A, TOR3A, TOR4A, TOX, TOX-DT, TOX2, TOX3, TOX4, TP53, TP53BP1, TP53BP2, TP53I11, TP53I13, TP53I3, TP53INP1, TP53INP2,
TP53RK, TP53TG1, TP53TG5, TP73, TPBG, TPCN1, TPCN2, TPD52, TPD52L1, TPD52L2, TPGS1, TPGS2, TPH2, TPI1, TPI1P2, TPK1, TPM1, TPM2, TPM3, TPM3P9, TPM4, TPMT, TPP1, TPP2, TPPP3,
TPR, TPRA1, TPRG1, TPRKB, TPRN, TPSP2, TPST1, TPST2, TPT1, TPTE2-AS1, TPTEP1, TPX2, TRA2A, TRA2B, TRABD2B, TRADD, TRAF2, TRAF3IP2, TRAF3IP2-AS1, TRAF4, TRAF5, TRAF6, TRAF7, TRAFD1, TRAK1,
TRAK2, TRAM1, TRAM1L1, TRAM2, TRAM2-AS1, TRAP1, TRAPPC1, TRAPPC10, TRAPPC11, TRAPPC12, TRAPPC13, TRAPPC14, TRAPPC2, TRAPPC2B, TRAPPC2L, TRAPPC3, TRAPPC4, TRAPPC5, TRAPPC6A, TRAPPC6B, TRAPPC8, TRAPPC9, TRAV8-3, TRAV9-2, TRBV20-1,
TRBV8-1, TRCR1, TRDMT1, TREH, TREML2, TREX1, TREX2, TRG-AS1, TRGV1, TRGV4, TRGV7, TRIAP1, TRIB1, TRIB2, TRIB3, TRIM11, TRIM11-AS1, TRIM13, TRIM14, TRIM15, TRIM16L, TRIM2, TRIM21, TRIM23, TRIM24,
TRIM25, TRIM26, TRIM27, TRIM28, TRIM29, TRIM3, TRIM32, TRIM33, TRIM35, TRIM37, TRIM39, TRIM4, TRIM41, TRIM44, TRIM45, TRIM46, TRIM47, TRIM5, TRIM50, TRIM52, TRIM54, TRIM56, TRIM58, TRIM59, TRIM59-IFT80,
TRIM6, TRIM6-TRIM34, TRIM60, TRIM62, TRIM65, TRIM68, TRIM69, TRIM7, TRIM71, TRIM8, TRIO, TRIOBP, TRIP10, TRIP11, TRIP12, TRIP13, TRIP4, TRIP6, TRIQK, TRIR, TRIT1, TRMO, TRMT1, TRMT10A, TRMT10B,
TRMT10C, TRMT11, TRMT112, TRMT13, TRMT1L, TRMT2A, TRMT44, TRMT5, TRMT6, TRMT61A, TRMT61B, TRMU, TRNAU1AP, TRNP1, TRNT1, TROAP, TRPA1, TRPC1, TRPC3, TRPC4AP, TRPM2, TRPM4, TRPM7, TRPT1, TRPV2,
TRPV3, TRPV6, TRUB1, TRUB2, TSACC, TSC1, TSC2, TSC22D1, TSC22D1-AS1, TSC22D2, TSC22D3, TSC22D4, TSEN15, TSEN2, TSEN34, TSEN54, TSFM, TSG101, TSGA10, TSHR, TSHZ1, TSKU, TSKU-AS1, TSLIG1, TSLIG2,
TSLIG3B, TSLIG3C, TSN, TSNAX, TSNAX-DISC1, TSNAX-DT, TSNAXIP1, TSPAN1, TSPAN10, TSPAN12, TSPAN13, TSPAN14, TSPAN17, TSPAN19, TSPAN2, TSPAN3, TSPAN31, TSPAN4, TSPAN6, TSPEAR-AS1, TSPO, TSPOAP1, TSPOAP1-AS1, TSPY26P, TSPYL1,
TSPYL2, TSPYL4, TSPYL6, TSR1, TSR2, TSR3, TSSC2, TSSC4, TSSK2, TSSK3, TSSK6, TST, TSTD2, TSTD3, TTBK1, TTBK2, TTC1, TTC12, TTC12-DT, TTC13, TTC14, TTC14-DT, TTC16, TTC17, TTC19,
TTC21A, TTC21B, TTC23, TTC23-AS1, TTC23L, TTC23L-AS1, TTC27, TTC28-AS1, TTC29, TTC3, TTC31, TTC32, TTC33, TTC36-AS1, TTC38, TTC39A, TTC39B, TTC39C, TTC4, TTC41P, TTC5, TTC6, TTC7A, TTC8, TTC9B,
TTC9C, TTF1, TTF2, TTI1, TTI2, TTK, TTL, TTLL1, TTLL10, TTLL11, TTLL12, TTLL13, TTLL3, TTLL4, TTLL5, TTLL7, TTLL9, TTPAL, TTR, TTYH1, TTYH3, TUBA1A, TUBA1B, TUBA1C, TUBA3E,
TUBA3FP, TUBA4A, TUBA8, TUBB, TUBB2A, TUBB2B, TUBB3, TUBB4A, TUBB4B, TUBB6, TUBB8B, TUBB8P4, TUBD1, TUBE1, TUBG1, TUBG2, TUBGCP2, TUBGCP3, TUBGCP4, TUBGCP5, TUBGCP6, TUFM, TUFMP1, TUFT1, TULP2,
TULP3, TULP4, TUSC1, TUSC2, TUSC3, TUT1, TUT4, TUT7, TVP23B, TVP23C, TVP23C-CDRT4, TWF1, TWF2, TWF2-DT, TWNK, TWSG1, TWSG1-DT, TXLNA, TXLNG, TXN, TXN2, TXNDC11, TXNDC12, TXNDC15, TXNDC16,
TXNDC17, TXNDC5, TXNDC9, TXNIP, TXNL1, TXNL4B, TXNRD1, TXNRD2, TYK2, TYMS, TYRO3, TYSND1, TYW1, TYW1B, TYW2, TYW3, TYW5, TZMP1, U2AF1, U2AF1L4, U2AF2, U2SURP, U2SURP-AS1, U47924.2, U8,
UAP1, UBA1, UBA2, UBA3, UBA5, UBA52, UBA6, UBA6-DT, UBA7, UBAC1, UBAC2, UBAC2-AS1, UBALD1, UBALD2, UBAP1, UBAP1L, UBAP2, UBAP2L, UBASH3B, UBB, UBC, UBE2A, UBE2B, UBE2C, UBE2D1,
UBE2D2, UBE2D3, UBE2D4, UBE2E1, UBE2E2, UBE2E2-DT, UBE2E3, UBE2F, UBE2F-SCLY, UBE2G1, UBE2G2, UBE2H, UBE2I, UBE2J1, UBE2K, UBE2L3, UBE2L5, UBE2L6, UBE2M, UBE2N, UBE2O, UBE2Q1, UBE2Q2, UBE2Q2P1, UBE2Q2P6,
UBE2Q2P7, UBE2R2, UBE2S, UBE2T, UBE2V1, UBE2V1P4, UBE2V2, UBE2W, UBE2Z, UBE3A, UBE3B, UBE3C, UBE3D, UBE4A, UBE4B, UBFD1, UBIAD1, UBL3, UBL4A, UBL5, UBL7, UBL7-DT, UBLCP1, UBN1, UBN2,
UBOX5, UBP1, UBQLN1, UBQLN1-AS1, UBQLN2, UBQLN4, UBR1, UBR2, UBR3, UBR4, UBR5, UBR7, UBTD1, UBTF, UBXN1, UBXN10, UBXN11, UBXN2A, UBXN2B, UBXN4, UBXN6, UBXN7, UBXN8, UCHL1, UCHL1-DT,
UCHL3, UCHL5, UCK1, UCKL1, UCN, UCN2, UCP2, UEVLD, UFC1, UFD1, UFD1-AS1, UFL1, UFM1, UFSP1, UFSP2, UGCG, UGDH, UGDH-AS1, UGGT1, UGGT2, UGP2, UGT2A3, UGT2B10, UGT2B7, UHMK1,
UHRF1, UHRF2, UICLM, UIMC1, ULBP1, ULBP3, ULK1, ULK3, ULK4, UMAD1, UMPS, UNC119, UNC119B, UNC13A, UNC13B, UNC13D, UNC45A, UNC50, UNC5A, UNC5B, UNC5CL, UNC79, UNC93B1, UNG, UNK,
UNKL, UNKL-AS1, UPB1, UPF1, UPF3A, UPF3B, UPK1B, UPK2, UPP1, UPP2, UPRT, UQCC1, UQCC2, UQCC3, UQCC4, UQCC5, UQCC6, UQCR10, UQCR11, UQCRB, UQCRB-AS1, UQCRC1, UQCRC2, UQCRFS1-DT, UQCRH,
UQCRQ, URB1, URB2, URGCP, URGCP-MRPS24, URI1, URM1, UROD, UROS, USB1, USE1, USF1, USF2, USH1C, USHBP1, USO1, USP1, USP10, USP11, USP12, USP13, USP14, USP15, USP16, USP18,
USP2, USP2-AS1, USP20, USP21, USP22, USP24, USP25, USP27X, USP27X-DT, USP28, USP3, USP3-AS1, USP30, USP31, USP32, USP33, USP34, USP34-DT, USP35, USP36, USP37, USP38, USP38-DT, USP39, USP4,
USP40, USP41P, USP42, USP43, USP45, USP46, USP46-DT, USP47, USP48, USP49, USP51, USP53, USP54, USP7, USP7-AS1, USP8, USP9X, USPL1, UST, UTP11, UTP14A, UTP15, UTP18, UTP20, UTP23,
UTP25, UTP3, UTP4, UTP6, UTRN, UTS2B, UVRAG, UVSSA, UXS1, UXT, UXT-AS1, VAC14, VAMP1, VAMP3, VAMP4, VAMP5, VAMP7, VAMP8, VANGL2, VAPA, VAPB, VARS1, VARS2, VASN, VASP,
VAT1, Vault-3, VAV1, VAX2, VBP1, VCF1, VCF2, VCL, VCP, VCPIP1, VCPKMT, VDAC1, VDAC2, VDR, VEGFA, VEGFB, VEPH1, VEZF1, VEZT, VGF, VGLL4, VHL, VIL1, VILL, VIM,
VIM-AS1, VIP, VIPAS39, VIPR1, VIPR2, VIRMA, VIRMA-DT, VKORC1, VLDLR, VLDLR-AS1, VMA12, VMA21, VMA22, VMAC, VMP1, VPS11, VPS13A, VPS13A-AS1, VPS13B, VPS13B-DT, VPS13C, VPS13D, VPS16, VPS18, VPS25,
VPS26A, VPS26B, VPS26C, VPS28, VPS29, VPS33A, VPS33B, VPS33B-DT, VPS35, VPS35L, VPS36, VPS37A, VPS37B, VPS37C, VPS37D, VPS39, VPS45, VPS4A, VPS4B, VPS50, VPS51, VPS52, VPS53, VPS54, VPS72,
VPS8, VPS9D1, VPS9D1-AS1, VRK1, VRK2, VRK3, VRTN, VSIG10, VSIG10L, VSIR, VSNL1, VTA1, VTCN1, VTI1A, VTN, VTRNA1-1, VTRNA1-2, VTRNA1-3, VTRNA2-1, VWA1, VWA5A, VWA5B2, VWA7, VWA8, VWA8-AS1,
VWCE, VWDE, WAC, WAPL-DT, WARS1, WARS2, WARS2-AS1, WAS, WASF1, WASF2, WASF3, WASH2P, WASH3P, WASHC2A, WASHC2C, WASHC2FP, WASHC3, WASHC4, WASHC5, WASL, WASL-DT, WBP1, WBP11, WBP2, WBP2NL,
WBP4, WDCP, WDFY1, WDFY2, WDFY3, WDFY3-AS2, WDHD1, WDPCP, WDR1, WDR11, WDR11-DT, WDR12, WDR13, WDR18, WDR19, WDR24, WDR25, WDR26, WDR27, WDR3, WDR31, WDR33, WDR36, WDR37, WDR38,
WDR4, WDR41, WDR43, WDR44, WDR45, WDR45B, WDR46, WDR47, WDR48, WDR5, WDR53, WDR54, WDR55, WDR59, WDR5B, WDR5B-DT, WDR6, WDR62, WDR7, WDR70, WDR70P1, WDR73, WDR74, WDR75, WDR76,
WDR77, WDR81, WDR82, WDR83, WDR83OS, WDR86, WDR87, WDR89, WDR90, WDR91, WDR93, WDR97, WDSUB1, WEE1, WEE2-AS1, WFDC21P, WFDC3, WFS1, WHAMM, WHR1, WHRN, WIPF1, WIPF2, WIPI1, WIPI2,
WIZ, WNK1, WNK2, WNK3, WNK4, WNT1, WNT11, WNT2B, WNT4, WNT5B, WNT7A, WNT9A, WRAP53, WRAP73, WRN, WRNIP1, WSB1, WSB2, WSCD2, WT1, WT1-AS, WTAP, WTIP, WWC1, WWC2,
WWC2-AS2, WWC3, WWOX, WWOX-AS2, WWP1, WWP2, WWTR1, WWTR1-AS1, XAB2, XBP1, XIAP, XIST, XKR4-AS1, XKR5, XKR6, XKR8, XKR9, XNDC1N, XPA, XPC, XPNPEP1, XPNPEP3, XPO1, XPO4, XPO5,
XPO6, XPO7, XPOT, XPOTP1, XPR1, XRCC1, XRCC2, XRCC3, XRCC4, XRCC5, XRCC6, XRN1, XRN2, XRRA1, XTBD1, XXYLT1, XYLB, XYLT1, XYLT2, YAE1, YAE1-DT, YAF2, YAP1, YAP1-DT, YARS1,
YARS2, YBEY, YBX1, YBX1P4, YBX2, YBX3, YDJC, YEATS2, YEATS4, YES1, YIF1A, YIF1B, YIPF1, YIPF2, YIPF3, YIPF4, YIPF5, YIPF6, YIPF7, YJU2, YJU2B, YKT6, YLPM1, YME1L1, YOD1,
YPEL1, YPEL2, YPEL3, YPEL3-DT, YPEL5, YRDC, YTHDC1, YTHDC2, YTHDF1, YTHDF2, YTHDF3, YWHAB, YWHAE, YWHAG, YWHAH, YWHAQ, YWHAZ, YY1, YY1AP1, Y_RNA, Z82244.2, Z93241.1, Z93930.2, Z93930.3, Z94721.1,
Z95114.4, Z97653.1, Z98752.4, Z98884.1, Z99572.1, Z99774.1, Z99943.1, ZAR1L, ZBBX, ZBED1, ZBED11, ZBED3, ZBED3-AS1, ZBED4, ZBED5, ZBED5-AS1, ZBED6, ZBED8, ZBED8L, ZBTB1, ZBTB10, ZBTB11, ZBTB11-AS1, ZBTB12, ZBTB14,
ZBTB16, ZBTB17, ZBTB18, ZBTB20, ZBTB21, ZBTB22, ZBTB24, ZBTB25, ZBTB26, ZBTB3, ZBTB32, ZBTB33, ZBTB34, ZBTB35, ZBTB37, ZBTB38, ZBTB4, ZBTB40, ZBTB41, ZBTB42, ZBTB43, ZBTB44, ZBTB44-DT, ZBTB45, ZBTB46,
ZBTB48, ZBTB49, ZBTB5, ZBTB6, ZBTB7A, ZBTB7B, ZBTB7C, ZBTB8A, ZBTB8B, ZBTB9, ZC2HC1C, ZC3H10, ZC3H11A, ZC3H12A, ZC3H12C, ZC3H13, ZC3H14, ZC3H15, ZC3H18, ZC3H3, ZC3H4, ZC3H6, ZC3H7A, ZC3H7B, ZC3H8,
ZC3HAV1, ZC3HAV1L, ZC3HC1, ZC4H2, ZCCHC10, ZCCHC14, ZCCHC17, ZCCHC2, ZCCHC24, ZCCHC4, ZCCHC7, ZCCHC8, ZCCHC9, ZCRB1, ZCWPW1, ZCWPW2, ZDHHC1, ZDHHC14, ZDHHC16, ZDHHC17, ZDHHC18, ZDHHC2, ZDHHC23, ZDHHC24, ZDHHC3,
ZDHHC4, ZDHHC5, ZDHHC6, ZDHHC7, ZDHHC8, ZDHHC8BP, ZDHHC9, ZEB1, ZEB1-AS1, ZEB2, ZEB2-AS1, ZER1, ZFAND1, ZFAND2A, ZFAND2A-DT, ZFAND2B, ZFAND3, ZFAND3-DT, ZFAND5, ZFAND6, ZFAS1, ZFAT, ZFC3H1, ZFHX2, ZFHX3,
ZFHX3-AS1, ZFP1, ZFP14, ZFP30, ZFP36, ZFP36L1, ZFP36L2, ZFP37, ZFP42, ZFP62, ZFP64, ZFP69, ZFP69B, ZFP90, ZFP91, ZFPL1, ZFPM1, ZFPM2, ZFR, ZFR2, ZFTA, ZFTRAF1, ZFX, ZFX-AS1, ZFYVE16,
ZFYVE19, ZFYVE21, ZFYVE26, ZFYVE27, ZFYVE28, ZFYVE9, ZGPAT, ZGRF1, ZHX1, ZHX1-C8orf76, ZHX2, ZHX3, ZIC1, ZIC2, ZIC4, ZIM2, ZKSCAN1, ZKSCAN2, ZKSCAN2-DT, ZKSCAN3, ZKSCAN4, ZKSCAN5, ZKSCAN7, ZKSCAN8, ZMAT1,
ZMAT2, ZMAT3, ZMAT4, ZMAT5, ZMIZ1, ZMIZ1-AS1, ZMIZ2, ZMPSTE24, ZMYM1, ZMYM2, ZMYM3, ZMYM4, ZMYM5, ZMYM6, ZMYND10, ZMYND12, ZMYND15, ZMYND19, ZMYND8, ZNF10, ZNF100, ZNF101, ZNF106, ZNF107, ZNF112,
ZNF114, ZNF12, ZNF121, ZNF133, ZNF134, ZNF136, ZNF138, ZNF14, ZNF140, ZNF142, ZNF143, ZNF143-AS1, ZNF146, ZNF148, ZNF16, ZNF160, ZNF165, ZNF169, ZNF17, ZNF174, ZNF175, ZNF177, ZNF180, ZNF181, ZNF182,
ZNF184, ZNF185, ZNF189, ZNF19, ZNF195, ZNF2, ZNF20, ZNF200, ZNF202, ZNF205, ZNF207, ZNF211, ZNF212, ZNF213, ZNF213-AS1, ZNF217, ZNF219, ZNF22-AS1, ZNF221, ZNF222, ZNF224, ZNF225, ZNF225-AS1, ZNF226, ZNF227,
ZNF23, ZNF230, ZNF230-DT, ZNF232, ZNF232-AS1, ZNF233, ZNF234, ZNF235, ZNF236, ZNF236-DT, ZNF239, ZNF24, ZNF248, ZNF25, ZNF25-DT, ZNF250, ZNF251, ZNF252P, ZNF253, ZNF254, ZNF256, ZNF257, ZNF26, ZNF260, ZNF263,
ZNF264, ZNF266, ZNF267, ZNF268, ZNF271P, ZNF273, ZNF274, ZNF276, ZNF277, ZNF28, ZNF280A, ZNF280C, ZNF280D, ZNF281, ZNF282, ZNF283, ZNF284, ZNF285, ZNF286A, ZNF286B, ZNF292, ZNF295-AS1, ZNF3, ZNF30, ZNF300,
ZNF300P1, ZNF302, ZNF304, ZNF311, ZNF316, ZNF317, ZNF318, ZNF319, ZNF32, ZNF320, ZNF321P, ZNF322, ZNF324, ZNF324B, ZNF326, ZNF329, ZNF331, ZNF333, ZNF334, ZNF335, ZNF337, ZNF337-AS1, ZNF33A, ZNF33B, ZNF34,
ZNF341, ZNF341-AS1, ZNF343, ZNF345, ZNF346, ZNF347, ZNF35, ZNF350, ZNF354A, ZNF354B, ZNF358, ZNF362, ZNF367, ZNF37A, ZNF37BP, ZNF383, ZNF384, ZNF385A, ZNF385B, ZNF385C, ZNF385D, ZNF391, ZNF394, ZNF395, ZNF396,
ZNF397, ZNF398, ZNF407, ZNF407-AS1, ZNF408, ZNF41, ZNF410, ZNF414, ZNF417, ZNF419, ZNF420, ZNF423, ZNF425, ZNF426, ZNF426-DT, ZNF428, ZNF429, ZNF43, ZNF430, ZNF431, ZNF432, ZNF433, ZNF433-AS1, ZNF436, ZNF436-AS1,
ZNF438, ZNF44, ZNF440, ZNF441, ZNF442, ZNF443, ZNF444, ZNF445, ZNF446, ZNF449, ZNF45, ZNF451, ZNF460, ZNF460-AS1, ZNF461, ZNF467, ZNF473, ZNF473-AS1, ZNF48, ZNF480, ZNF483, ZNF484, ZNF485, ZNF486, ZNF487,
ZNF490, ZNF491, ZNF493, ZNF496, ZNF497, ZNF500, ZNF501, ZNF502, ZNF503, ZNF503-AS2, ZNF506, ZNF507, ZNF510, ZNF511, ZNF511-PRAP1, ZNF512, ZNF512B, ZNF513, ZNF514, ZNF516, ZNF517, ZNF518A, ZNF518B, ZNF519, ZNF521,
ZNF524, ZNF525, ZNF526, ZNF527, ZNF528, ZNF528-AS1, ZNF529, ZNF529-AS1, ZNF530, ZNF534, ZNF536, ZNF540, ZNF542P, ZNF543, ZNF544, ZNF546, ZNF547, ZNF548, ZNF549, ZNF550, ZNF551, ZNF552, ZNF554, ZNF555, ZNF556,
ZNF557, ZNF558, ZNF559, ZNF559-ZNF177, ZNF561, ZNF561-AS1, ZNF562, ZNF563, ZNF564, ZNF565, ZNF566, ZNF566-AS1, ZNF567, ZNF568, ZNF569, ZNF56P, ZNF57, ZNF570, ZNF571, ZNF572, ZNF573, ZNF574, ZNF575, ZNF576, ZNF579,
ZNF580, ZNF581, ZNF582, ZNF582-DT, ZNF583, ZNF584, ZNF585A, ZNF585B, ZNF586, ZNF587, ZNF587B, ZNF589, ZNF592, ZNF593, ZNF594, ZNF594-DT, ZNF595, ZNF596, ZNF598, ZNF599, ZNF600, ZNF605, ZNF606, ZNF606-AS1, ZNF607,
ZNF608, ZNF609, ZNF611, ZNF613, ZNF614, ZNF615, ZNF616, ZNF619, ZNF620, ZNF621, ZNF622, ZNF623, ZNF625, ZNF626, ZNF627, ZNF628, ZNF629, ZNF630, ZNF638, ZNF639, ZNF641, ZNF644, ZNF646, ZNF649, ZNF652,
ZNF652-AS1, ZNF653, ZNF655, ZNF66, ZNF664, ZNF667, ZNF667-AS1, ZNF668, ZNF669, ZNF670, ZNF670-ZNF695, ZNF671, ZNF672, ZNF674, ZNF674-AS1, ZNF675, ZNF678, ZNF680, ZNF681, ZNF682, ZNF684, ZNF687, ZNF687-AS1, ZNF688, ZNF689,
ZNF69, ZNF691, ZNF691-DT, ZNF692, ZNF692-DT, ZNF695, ZNF696, ZNF697, ZNF699, ZNF7, ZNF70, ZNF700, ZNF701, ZNF702P, ZNF703, ZNF704, ZNF706, ZNF708, ZNF710, ZNF713, ZNF714, ZNF717, ZNF718, ZNF721, ZNF724,
ZNF726, ZNF730, ZNF732, ZNF736, ZNF737, ZNF738, ZNF74, ZNF740, ZNF746, ZNF747, ZNF747-DT, ZNF749, ZNF75A, ZNF75D, ZNF76, ZNF761, ZNF764, ZNF765, ZNF766, ZNF767P, ZNF768, ZNF77, ZNF770, ZNF771, ZNF772,
ZNF775, ZNF776, ZNF778, ZNF778-DT, ZNF780A, ZNF780B, ZNF781, ZNF782, ZNF784, ZNF785, ZNF786, ZNF787, ZNF789, ZNF79, ZNF790, ZNF790-AS1, ZNF791, ZNF792, ZNF793, ZNF793-AS1, ZNF799, ZNF8, ZNF8-DT, ZNF8-ERVK3-1, ZNF800,
ZNF805, ZNF808, ZNF81, ZNF813, ZNF814, ZNF816, ZNF816-ZNF321P, ZNF818P, ZNF821, ZNF823, ZNF826P, ZNF827, ZNF829, ZNF83, ZNF830, ZNF833P, ZNF836, ZNF837, ZNF839, ZNF84, ZNF84-DT, ZNF841, ZNF843, ZNF844, ZNF845,
ZNF850, ZNF850-DT, ZNF852, ZNF860, ZNF862, ZNF865, ZNF875, ZNF876P, ZNF878, ZNF891, ZNF892, ZNF90, ZNF91, ZNF92, ZNF93, ZNFX1, ZNHIT1, ZNHIT2, ZNHIT3, ZNHIT6, ZNRD2, ZNRF1, ZNRF2, ZNRF3, ZP1,
ZP3, ZPBP, ZRANB2, ZRANB2-DT, ZRANB3, ZRSR2, ZSCAN10, ZSCAN12, ZSCAN16, ZSCAN16-AS1, ZSCAN18, ZSCAN2, ZSCAN20, ZSCAN21, ZSCAN22, ZSCAN25, ZSCAN26, ZSCAN29, ZSCAN30, ZSCAN31, ZSCAN32, ZSCAN5A, ZSCAN5A-AS1, ZSCAN9, ZSWIM1,
ZSWIM3, ZSWIM4, ZSWIM6, ZSWIM7, ZSWIM8, ZSWIM8-AS1, ZSWIM9, ZW10, ZWILCH, ZWINT, ZXDC, ZYG11A, ZYG11B, ZYX, ZZEF1, ZZZ3
